PMC8101445-mbc-32-475-s004.xlsx-HEK AGK-KO-GENE NAME EPHA3
Homo sapiens, Enrichr library Rummagene kinases

Study: PMC8101445
Set type: gene sets mined from supplementary tables of open-access papers
Resource: https://rummagene.com/

Genes (68):
- ACAD11 (acyl-CoA dehydrogenase family member 11)
- ACOX1 (acyl-CoA oxidase 1)
- ALAS1 (5'-aminolevulinate synthase 1)
- ARG2 (arginase 2)
- ATIC (5-aminoimidazole-4-carboxamide ribonucleotide formyltransferase/IMP cyclohydrolase)
- CARS2 (cysteinyl-tRNA synthetase 2, mitochondrial)
- CISD1 (CDGSH iron sulfur domain 1)
- CISD2 (CDGSH iron sulfur domain 2)
- DAP3 (death associated protein 3)
- ENDOG (endonuclease G)
- ERAL1 (Era like 12S mitochondrial rRNA chaperone 1)
- FASN (fatty acid synthase)
- GADD45GIP1 (GADD45G interacting protein 1)
- GFM1 (G elongation factor mitochondrial 1)
- GHITM (growth hormone inducible transmembrane protein)
- GTPBP10 (GTP binding protein 10)
- MALSU1 (mitochondrial assembly of ribosomal large subunit 1)
- MRPL18 (mitochondrial ribosomal protein L18)
- MRPS10 (mitochondrial ribosomal protein S10)
- MRPS33 (mitochondrial ribosomal protein S33)
- MRPS7 (mitochondrial ribosomal protein S7)
- MTO1 (mitochondrial tRNA translation optimization 1)
- NDUFA10 (NADH:ubiquinone oxidoreductase subunit A10)
- NDUFA11 (NADH:ubiquinone oxidoreductase subunit A11)
- NDUFA2 (NADH:ubiquinone oxidoreductase subunit A2)
- NDUFA6 (NADH:ubiquinone oxidoreductase subunit A6)
- NDUFA8 (NADH:ubiquinone oxidoreductase subunit A8)
- NDUFB1 (NADH:ubiquinone oxidoreductase subunit B1)
- NDUFB7 (NADH:ubiquinone oxidoreductase subunit B7)
- NDUFB9 (NADH:ubiquinone oxidoreductase subunit B9)
- NDUFS1 (NADH:ubiquinone oxidoreductase core subunit S1)
- NDUFS4 (NADH:ubiquinone oxidoreductase subunit S4)
- NDUFS5 (NADH:ubiquinone oxidoreductase subunit S5)
- NDUFS6 (NADH:ubiquinone oxidoreductase subunit S6)
- NDUFV1 (NADH:ubiquinone oxidoreductase core subunit V1)
- NFU1 (NFU1 iron-sulfur cluster scaffold)
- NOA1 (nitric oxide associated 1)
- NT5DC2 (5'-nucleotidase domain containing 2)
- OAT (ornithine aminotransferase)
- OSGEPL1 (O-sialoglycoprotein endopeptidase like 1)
- PCCB (propionyl-CoA carboxylase subunit beta)
- PCK2 (phosphoenolpyruvate carboxykinase 2, mitochondrial)
- PRORP (protein only RNase P catalytic subunit)
- PTCD1 (pentatricopeptide repeat domain 1)
- PTCD2 (pentatricopeptide repeat domain 2)
- SFXN1 (sideroflexin 1)
- SFXN2 (sideroflexin 2)
- SFXN3 (sideroflexin 3)
- SFXN4 (sideroflexin 4)
- SLC25A1 (solute carrier family 25 member 1)
- SLC25A10 (solute carrier family 25 member 10)
- SLC25A11 (solute carrier family 25 member 11)
- SLC25A12 (solute carrier family 25 member 12)
- SLC25A13 (solute carrier family 25 member 13)
- SLC25A15 (solute carrier family 25 member 15)
- SLC25A19 (solute carrier family 25 member 19)
- SLC25A20 (solute carrier family 25 member 20)
- SLC25A21 (solute carrier family 25 member 21)
- SLC25A22 (solute carrier family 25 member 22)
- SLC25A24 (solute carrier family 25 member 24)
- SLC25A25 (solute carrier family 25 member 25)
- SLC25A4 (solute carrier family 25 member 4)
- SLC25A5 (solute carrier family 25 member 5)
- TIMM10B (translocase of inner mitochondrial membrane 10B)
- TIMM17B (translocase of inner mitochondrial membrane 17B)
- TMEM126B (transmembrane protein 126B)
- TRUB2 (TruB pseudouridine synthase family member 2)
- TYSND1 (trypsin like peroxisomal matrix peptidase 1)
